# tumor necrosis factor receptor superfamily complex

Organism: Mus musculus
Source: Gene Ontology annotations
Aspect: cellular component
Evidence codes: IBA biological aspect of ancestor; IEA electronic annotation; ISO sequence orthology

A receptor complex that contains one or more members of the tumor necrosis factor (TNF) receptor superfamily.

Genes annotated directly (2):
- Tnfrsf14 (tumor necrosis factor receptor superfamily, member 14 (herpesvirus entry mediator)): part of, ISO
- Tradd (TNFRSF1A-associated via death domain): part of, IBA; IEA; ISO

Genes annotated directly: part of, IEA; ISO (6):
- Lta (lymphotoxin A)
- Ltb (lymphotoxin B)
- Ltbr (lymphotoxin B receptor)
- Tnfrsf1a (tumor necrosis factor receptor superfamily, member 1a)
- Tnfsf14 (tumor necrosis factor (ligand) superfamily, member 14)
- Traf2 (TNF receptor-associated factor 2)

Identifier: GO:0002947
Parent terms: is a signaling receptor complex
